ZNF211 (zinc finger protein 211)
Homo sapiens, ChEA3 tissue library, all tissues

Content: genes co-expressed with the factor in samples of this tissue

Co-expressed genes (300):
RP11-731D1.1, CCL8, EGR4, GHRL, ACER3, RP11-1H15.1, CCL13, ZNF555, SEPSECS, PCDHB2, DDX5, ZNF18, MYSM1, HYKK, RP11-529A4.7, MAGEE2, DLX6, HLA-W, ARL13A, TRAV29DV5, RPS12P20, RP11-646I6.3, H1-12P, DET1, LEMD3,
GPR6, BTBD10, PROKR1, FOXJ3, CD46P1, RAB8B, TXLNA, TUBGCP5, LGALSL, OCLN, PPP1R2P1, ARRDC3, DMTF1, CLK1, KBTBD3, ZKSCAN1, MICD, FXYD6, COX10, UBE2W, ST8SIA4, ATP5MC1P5, ZFP1, KCTD6, ZNF260,
CCL7, MED18, RCAN3, IP6K2, BTBD8, WSB1, TMEM256P2, RIIAD1, TAF7, SEC23IP, DLX2, MRFAP1L1, SRSF5, H3-3B, SNX24, RAB41, DCUN1D1, JAKMIP2, PRKY, ATXN7L3B, ARX, HSBP1L1, HBP1, DUS4L, USP8P1,
ZSCAN12, SF3B1, ZNF160, RGPD6, DYNLT2, UBA3, LHX4, FDFT1, AC078899.3, ZNF184, ZNF137P, BLCAP, ZNF253, CLEC4GP1, C2orf69, KLHL28, CTB-50E14.5, KBTBD6, DLX1, TRBV10-3, AL109927.1, CRY1, ATXN7, GSTA4, ZNF737,
PCDHB4, RP11-382D8.3, USP47, RP11-217O12.1, RP11-678L1.1, MARCHF5, NBPF15, IST1, CHMP1B, SETBP1, SARAF, ZKSCAN2, PRAMEF1, SS18, SSBP2, SLC16A14, CBX5, RP4-758J24.4, PAK5, MBIP, RP11-350D17.3, TUBB2BP1, PNPLA8, PAPOLA, ZNF300,
RUFY2, DUSP10, PTBP2, RP11-17M15.2, PKD1L3, NAT16, TTC8, FNBP1L, KMT2E, AP3B2, RP11-116B19.2, MFSD11, SNIP1, ZNF226, RP11-589M4.4, RP11-268I9.1, OLFML1, NRXN3, GGA2, UFM1, CTD-2114J12.1, DSCAML1, RAB14, ZBTB1, HELZ,
ANKRD44, LOXL4, GAD1, FCGR2C, PDXDC2P, ZFP28, TCF4, MORF4L1, ZNF322, ZNF484, RO60, TXNIP, MAGED1, ZFP3, CRMP1, RP11-447L10.1, KLHL7, TULP3, KLHL11, TUBB2B, THAP1, DERL2, TCEANC, TRO, AC010547.9,
ZNF24, PHAF1, YPEL5, ZNF177, C3AR1, BRAF, GIMAP3P, GSX1, ZNF76, EPC1, MLLT11, ZNF566, ZSCAN4, ZC3H11B, PAPOLG, CLEC7A, SLC35G2, USP3, TMEM131L, ANKRD22, ANAPC13, ZNF821, BTF3L4, STXBP4, AC007326.1,
ARRDC4, CACUL1, RP11-482L11.1, RP1-34B20.4, MARCHF6, ZNF224, RSBN1, CDH10, ZNF138, ABCC6P2, GNRH2, SRSF10, DHPS, USP11, GNG2, FAUP2, EIF1, CDC42SE2, RINT1, MAGEL2, MAGEH1, PCDHB14, ZNF80, EXOC6B, KHDC3L,
CXADR, POU5F1P6, PKIA, ZNF714, ZNF559-ZNF177, ANKRD12, PHKB, BET1, CTC-359D24.3, GUCY1B1, RP11-355K23B.1, RP11-361M10.3, MRPL35, PRAMEF17, INO80D, RP11-61N20.3, FASTKD5, TRAF6, RP11-434I12.5, SNX27, HSPA8P11, FAM241B, RP11-242D8.2, UBE2D3, MORN4,
TUT4, KCNIP1, LEPROTL1, ZUP1, TAX1BP1, ZNF582, DEPP1, C12orf76, SNRPN, CD200, ZNF721, RPSAP6, PLEKHM3, POLI, RP13-93L13.1, CXCL9, RP11-457M11.6, TAS2R10, DMBT1L1, AKIRIN2, FEZ1, KCNH8, MTCO2P27, RAF1, CTD-2666L21.1,
CXCL10, SLC7A7, MKRN3, ZNF43, ZBTB43, TRPM6, ARC, IL18RAP, STMN4, H4C8, MACROH2A2, POLR2B, SLC32A1, AC013264.1, RP11-420K10.1, ELOVL6, ZNF415, MFSD8, CBLB, ZNF141, MTMR7, AL365202.1, ABCD4, IP6K1, PRPSAP2
